# multiple synostoses syndrome 2

Organism: Homo sapiens
Source: GenCC gene-disease validity submissions

Genes (1):
- GDF5 (growth differentiation factor 5): strong (autosomal dominant, PanelApp Australia) PMID:33333243

Identifier: MONDO:0012394
